Organism: Homo sapiens
Source: miEAA, miRPathDB GO Biological process mature

microRNAs (1):
- hsa-miR-149-5p

microRNA set: regulation of barbed-end actin filament capping
